# negative regulation of dephosphorylation

Organism: Rattus norvegicus
Source: Gene Ontology annotations
Aspect: biological process
Evidence codes: IDA direct assay; IEA electronic annotation; IMP mutant phenotype; ISO sequence orthology

Any process the stops, prevents, or reduces the frequency, rate or extent of removal of phosphate groups from a molecule.

Genes annotated directly (5):
- Akap1 (A-kinase anchoring protein 1): involved in, IMP PMID:19358331
- Drd2 (dopamine receptor D2): involved in, IDA PMID:12435803
- Epm2a (EPM2A glucan phosphatase, laforin): involved in, ISO
- Inpp5k (inositol polyphosphate-5-phosphatase K): involved in, IEA; ISO
- Iqgap1 (IQ motif containing GTPase activating protein 1): acts upstream of or within, ISO

Further genes annotated to more specific terms (1):
Chp1

Identifier: GO:0035305
Synonyms: down regulation of dephosphorylation; down-regulation of dephosphorylation; downregulation of dephosphorylation
Parent terms: is a regulation of dephosphorylation; is a negative regulation of phosphate metabolic process
Regulates: negatively regulates dephosphorylation
Child terms with annotated genes: negative regulation of phosphatase activity (1)
